Compound: SRA-737
Species: Homo sapiens
Database: Probes & Drugs

Targets (20):
- BRSK1 (BR serine/threonine kinase 1): biochemical pActivity 5.78
- CCNB1 (cyclin B1): biochemical pActivity 5.04
- CDK1 (cyclin dependent kinase 1): biochemical pActivity 5.04
- CHEK1 (checkpoint kinase 1): inhibitor; biochemical pActivity 8.89; cellular pActivity 7.14
- CHEK2 (checkpoint kinase 2): inhibitor; biochemical pActivity 5.61
- CLK2 (CDC like kinase 2): biochemical pActivity 5.86
- FLT1 (fms related receptor tyrosine kinase 1): biochemical pActivity 4.8
- FLT3 (fms related receptor tyrosine kinase 3): biochemical pActivity 6.14
- KCNH2 (potassium voltage-gated channel subfamily H member 2): cellular pActivity 5.21
- KDR (kinase insert domain receptor): biochemical pActivity 5.68
- MAPK15 (mitogen-activated protein kinase 15): biochemical pActivity 6.89
- MARK3 (microtubule affinity regulating kinase 3): biochemical pActivity 6.16
- NUAK1 (NUAK family kinase 1): biochemical pActivity 6.15
- PHKG1 (phosphorylase kinase catalytic subunit gamma 1): biochemical pActivity 5.46
- PRKAA1 (protein kinase AMP-activated catalytic subunit alpha 1): biochemical pActivity 5.53
- PRKAB1 (protein kinase AMP-activated non-catalytic subunit beta 1): biochemical pActivity 5.53
- PRKAG1 (protein kinase AMP-activated non-catalytic subunit gamma 1): biochemical pActivity 5.53
- PRKD1 (protein kinase D1): biochemical pActivity 6.53
- RPS6KA1 (ribosomal protein S6 kinase A1): biochemical pActivity 6.44
- RPS6KA3 (ribosomal protein S6 kinase A3): biochemical pActivity 6.44
